Gene list: carbenoxolone
Species: Homo sapiens
Database: Harmonizome dataset Guide to Pharmacology Chemical Ligands of Receptors
Link: http://www.guidetopharmacology.org/GRAC/LigandDisplayForward?ligandId=4151
Set type: ligand (chemical)
Association: receptor-ligand (chemical) associations by expert curation
Measurement: association by literature curation

Genes (24):
- GJA9 (gap junction protein alpha 9)
- GJB2 (gap junction protein beta 2)
- GJA4 (gap junction protein alpha 4)
- PANX2 (pannexin 2)
- GJB6 (gap junction protein beta 6)
- PANX3 (pannexin 3)
- PANX1 (pannexin 1)
- GJC1 (gap junction protein gamma 1)
- GJB4 (gap junction protein beta 4)
- GJD3 (gap junction protein delta 3)
- GJB5 (gap junction protein beta 5)
- GJA8 (gap junction protein alpha 8)
- GJB3 (gap junction protein beta 3)
- GJA3 (gap junction protein alpha 3)
- GJD2 (gap junction protein delta 2)
- GJE1 (gap junction protein epsilon 1)
- GJC2 (gap junction protein gamma 2)
- GJC3 (gap junction protein gamma 3)
- GJA10 (gap junction protein alpha 10)
- GJB7 (gap junction protein beta 7)
- GJA1 (gap junction protein alpha 1)
- GJB1 (gap junction protein beta 1)
- GJA5 (gap junction protein alpha 5)
- GJD4 (gap junction protein delta 4)
